# vulval cell fate specification (GO:0072327)

Organism: Caenorhabditis elegans
Source: WormEnrichr library GO Biological Process GeneRIF
Set type: genes linked to the term through PubMed papers that mention both

Genes (45):
mom-2, egl-38, elt-6, egl-43, fbf-1, bar-1, lin-1, eps-8, egl-13, cwn-1, pax-3, cam-1, ndk-1, lin-12, lin-15A, plx-1, par-1, lag-1, lin-56, lin-14, met-2, sem-4, let-23, osm-11, cdc-42,
met-1, vab-23, hpl-2, lin-26, mls-1, egl-20, mir-61, lin-39, fbf-2, rom-1, egl-26, lin-3, hda-1, egl-17, unc-37, daf-16, glp-1, mett-10, fos-1, puf-8
